Gene list: LINC00896
Species: Homo sapiens
Database: Enrichr library lncHUB lncRNA Co-Expression
Set type: genes whose expression correlates most with the named gene across public RNA-seq samples
Resource: https://amp.pharm.mssm.edu/lnchub/

Genes (100):
ABHD14A, ABHD14B, ADCK5, ADIG, AGPAT2, APOC2, APOC4-APOC2, ATP5IF1, ATP5MC1, B9D1, C16orf89, CCDC187, CCDC61, CDK10, CDPF1, CHCHD10, CLDND2, COQ4, CRELD2, CUTA, DDTL, DIO1, DPM3, ECI1, ETFB,
EXOSC4, FAHD2A, FAM174C, FKBP2, GALE, GALT, GOLT1A, GSDMD, HGH1, HHEX, HIRA, HSBP1L1, HSD17B8, IFRD2, KRTCAP2, LCN12, LIPG, LRP5L, LSMEM2, MANF, MCRIP2, METTL23, MMP15, MOGAT3, MPST,
MRM1, MROH1, MRPL23, MRPL24, MRPL40, MRPS25, NAPRT, NKX2-1, NOL12, NT5C, NTHL1, OTOS, PAM16, PAX8, PFDN6, PIGL, PPP1R16A, PPP1R35, PRAP1, RILP, RRBP1, RSPH6A, SCLY, SCRN2, SDF2L1,
SDSL, SELENOO, SFXN4, SIL1, SLC25A29, SLC25A45, SLC33A2, SLC67A1, SULT1A1, SULT1A2, TG, TMCO6, TMUB1, TOP1MT, TPMT, TRMT2A, UFSP1, UQCC5, YDJC, ZFAND2B, ZNF444, ZNF511-PRAP1, ZNF524, ZNF76, ZNHIT1
